# Elevated expression in Barrier epithelial cells (cell type group) (part 2 of 2)

Organism: Homo sapiens
Source: Human Protein Atlas

Genes, continued:
- LCE1E: (cell type enhanced, 1.7 nCPM)
- LDAF1: (cell type enhanced, 37.4 nCPM)
- LDHA: (cell type enhanced, 128.9 nCPM)
- LDLRAD2 (low density lipoprotein receptor class A domain containing 2): (cell type enhanced, 56.9 nCPM)
- LEKR1: (cell type enhanced, 143.3 nCPM)
- LEO1: (cell type enhanced, 236.5 nCPM)
- LETM2: (cell type enhanced, 175.1 nCPM)
- LGALSL: (cell type enhanced, 423.9 nCPM)
- LIG3: (cell type enhanced, 95.5 nCPM)
- LIPH: (cell type enhanced, 1156.9 nCPM)
- LIPM: (cell type enhanced, 1.4 nCPM)
- LMO7: (cell type enhanced, 1277.0 nCPM)
- LMTK2: (cell type enhanced, 552.7 nCPM)
- LOC122455342: (cell type enhanced, 66.0 nCPM)
- LOXL3: (cell type enhanced, 45.5 nCPM)
- LPA: (cell type enhanced, 41.5 nCPM)
- LRATD1: (cell type enhanced, 220.0 nCPM)
- LRP2BP: (cell type enhanced, 204.7 nCPM)
- LRRC37A: (cell type enhanced, 40.9 nCPM)
- LRRC37A2: (cell type enhanced, 36.4 nCPM)
- LRRC4: (cell type enhanced, 47.6 nCPM)
- LRRC8A: (cell type enhanced, 253.7 nCPM)
- LRRN3: (cell type enhanced, 150.1 nCPM)
- LRRN4: (cell type enhanced, 70.5 nCPM)
- LRRTM2: (group enriched, 79.6 nCPM)
- LRTM1: (group enriched, 216.0 nCPM)
- LRTOMT: (cell type enhanced, 18.2 nCPM)
- LXN: (cell type enhanced, 202.6 nCPM)
- LY75-CD302: (cell type enhanced, 9.1 nCPM)
- LYPD6B: (cell type enhanced, 326.1 nCPM)
- MAB21L2: (cell type enhanced, 9.1 nCPM)
- MACC1: (cell type enhanced, 709.3 nCPM)
- MAGEE2: (cell type enhanced, 2.3 nCPM)
- MAK: (cell type enhanced, 484.4 nCPM)
- MAL2: (cell type enhanced, 894.1 nCPM)
- MALL (mal, T cell differentiation protein like): (cell type enhanced, 50.3 nCPM)
- MAP3K12: (cell type enhanced, 116.0 nCPM)
- MARCKS: (cell type enhanced, 964.5 nCPM)
- MARS1: (cell type enhanced, 409.3 nCPM)
- MASP2: (cell type enhanced, 170.6 nCPM)
- MAST4: (cell type enhanced, 2794.9 nCPM)
- MASTL: (cell type enriched, 404.8 nCPM)
- MBOAT4: (group enriched, 18.2 nCPM)
- MDFIC2: (cell type enhanced, 4.5 nCPM)
- MDM2: (cell type enhanced, 760.6 nCPM)
- MEDAG: (cell type enhanced, 169.3 nCPM)
- MEGF6 (multiple EGF like domains 6): (cell type enhanced, 100.1 nCPM)
- MEOX2: (cell type enhanced, 171.1 nCPM)
- METTL17: (cell type enhanced, 108.3 nCPM)
- METTL6: (cell type enhanced, 136.4 nCPM)
- MFSD1: (cell type enhanced, 686.8 nCPM)
- MGARP (mitochondria localized glutamic acid rich protein): (cell type enhanced, 408.6 nCPM)
- MID2: (cell type enhanced, 108.2 nCPM)
- MIDEAS: (cell type enhanced, 582.2 nCPM)
- MILR1: (cell type enhanced, 102.3 nCPM)
- MINDY4B: (cell type enhanced, 6.8 nCPM)
- MKRN2OS: (cell type enhanced, 88.7 nCPM)
- MMP1: (cell type enhanced, 119.4 nCPM)
- MMP10: (cell type enhanced, 411.7 nCPM)
- MMP13: (cell type enhanced, 1.6 nCPM)
- MMP21: (cell type enhanced, 29.6 nCPM)
- MMRN2: (cell type enhanced, 61.4 nCPM)
- MN1: (cell type enhanced, 116.0 nCPM)
- MNT: (cell type enhanced, 119.0 nCPM)
- MPZL2: (cell type enhanced, 418.2 nCPM)
- MRAP: (cell type enhanced, 86.4 nCPM)
- MROH2A: (cell type enhanced, 12.6 nCPM)
- MRPS25: (cell type enhanced, 216.0 nCPM)
- MSH6: (cell type enhanced, 261.5 nCPM)
- MSLN: (cell type enhanced, 266.2 nCPM)
- MSLNL: (cell type enriched, 79.6 nCPM)
- MSX2: (cell type enhanced, 153.8 nCPM)
- MTMR7: (cell type enhanced, 241.1 nCPM)
- MTX1: (cell type enhanced, 38.7 nCPM)
- MUC16: (cell type enhanced, 1309.9 nCPM)
- MUC22: (group enriched, 3.0 nCPM)
- MUC4: (cell type enhanced, 8.9 nCPM)
- MUSK: (cell type enhanced, 429.8 nCPM)
- MXD3: (cell type enhanced, 86.4 nCPM)
- MYCL (MYCL proto-oncogene, bHLH transcription factor): (cell type enhanced, 85.7 nCPM)
- MYH10: (cell type enhanced, 723.2 nCPM)
- MYH13: (cell type enhanced, 25.0 nCPM)
- MYH14: (cell type enhanced, 560.8 nCPM)
- MYH4: (cell type enhanced, 11.4 nCPM)
- MYO1H: (cell type enhanced, 29.6 nCPM)
- MYO5B: (cell type enhanced, 714.1 nCPM)
- MYOF: (cell type enhanced, 1157.3 nCPM)
- NAA11: (cell type enhanced, 52.3 nCPM)
- NBPF8: (cell type enhanced, 54.6 nCPM)
- NCBP1: (cell type enhanced, 177.4 nCPM)
- NCBP2L: (cell type enhanced, 40.9 nCPM)
- NCEH1: (cell type enhanced, 570.9 nCPM)
- NCR3LG1: (cell type enhanced, 113.7 nCPM)
- NECTIN1: (cell type enhanced, 213.8 nCPM)
- NECTIN4: (group enriched, 247.1 nCPM)
- NEDD4L: (cell type enhanced, 2503.6 nCPM)
- NEIL1: (cell type enhanced, 150.1 nCPM)
- NEMP2 (nuclear envelope integral membrane protein 2): (cell type enhanced, 40.9 nCPM)
- NFE2L3: (cell type enhanced, 1050.7 nCPM)
- NGF (nerve growth factor): (cell type enhanced, 76.1 nCPM)
- NHLH1: (cell type enhanced, 4.8 nCPM)
- NID2: (cell type enhanced, 70.5 nCPM)
- NIPAL1: (cell type enhanced, 198.0 nCPM)
- NIPAL4: (cell type enhanced, 29.8 nCPM)
- NKIRAS1: (cell type enhanced, 204.7 nCPM)
- NKPD1: (cell type enhanced, 6.8 nCPM)
- NLRC3: (cell type enhanced, 61.4 nCPM)
- NME1-NME2: (cell type enhanced, 6.8 nCPM)
- NME9: (cell type enhanced, 109.2 nCPM)
- NODAL: (group enriched, 15.9 nCPM)
- NPAS2: (cell type enhanced, 665.4 nCPM)
- NPHP3-ACAD11: (group enriched, 120.5 nCPM)
- NPPA: (cell type enhanced, 9.1 nCPM)
- NPY4R: (cell type enriched, 2.3 nCPM)
- NQO1: (cell type enhanced, 1049.3 nCPM)
- NR1D1: (cell type enhanced, 169.0 nCPM)
- NR2F1: (cell type enhanced, 204.2 nCPM)
- NR4A1: (cell type enhanced, 1491.8 nCPM)
- NR4A3: (cell type enhanced, 857.4 nCPM)
- NRIP2: (cell type enhanced, 25.0 nCPM)
- NT5C1B-RDH14: (group enriched, 77.3 nCPM)
- NUDT13 (nudix hydrolase 13): (group enriched, 222.9 nCPM)
- NUF2: (cell type enhanced, 113.7 nCPM)
- NUTM2A: (cell type enhanced, 6.8 nCPM)
- NUTM2B: (cell type enhanced, 2.3 nCPM)
- NUTM2D: (group enriched, 9.1 nCPM)
- NUTM2G (NUT family member 2G): (cell type enhanced, 36.4 nCPM)
- NYAP1: (cell type enhanced, 31.8 nCPM)
- OAS1: (cell type enhanced, 380.9 nCPM)
- OAS3: (cell type enhanced, 56.4 nCPM)
- OASL: (cell type enhanced, 78.6 nCPM)
- OCLN: (cell type enhanced, 49.1 nCPM)
- OGFOD1: (cell type enhanced, 181.9 nCPM)
- OGN: (cell type enhanced, 463.7 nCPM)
- OMG: (cell type enhanced, 234.2 nCPM)
- OPTC: (cell type enriched, 20.5 nCPM)
- OR10A2: (cell type enhanced, 4.5 nCPM)
- OR10H1: (cell type enriched, 28.9 nCPM)
- OR10H5: (cell type enhanced, 2.3 nCPM)
- OR11G2: (cell type enhanced, 2.3 nCPM)
- OR13G1: (group enriched, 2.3 nCPM)
- OR1L6: (cell type enhanced, 4.5 nCPM)
- OR2D3: (cell type enhanced, 2.3 nCPM)
- OR3A3: (cell type enhanced, 2.3 nCPM)
- OR51I2: (cell type enhanced, 6.8 nCPM)
- OR51M1 (olfactory receptor family 51 subfamily M member 1): (group enriched, 11.4 nCPM)
- OR52E5: (cell type enhanced, 4.5 nCPM)
- OR9Q1: (cell type enhanced, 9.1 nCPM)
- OSGEPL1: (cell type enhanced, 77.3 nCPM)
- OSMR: (cell type enhanced, 450.3 nCPM)
- OSR1: (cell type enhanced, 40.4 nCPM)
- OTX1: (cell type enhanced, 22.4 nCPM)
- OVCH1: (cell type enhanced, 29.6 nCPM)
- OVOL1: (cell type enhanced, 243.2 nCPM)
- OXSM: (group enriched, 75.0 nCPM)
- P4HA2: (cell type enhanced, 211.5 nCPM)
- PADI3: (group enriched, 9.9 nCPM)
- PAGR1: (cell type enriched, 18.2 nCPM)
- PAPPA: (cell type enhanced, 263.3 nCPM)
- PARD6B: (cell type enhanced, 311.1 nCPM)
- PARG: (cell type enhanced, 363.9 nCPM)
- PAX6: (group enriched, 417.7 nCPM)
- PAX8: (cell type enhanced, 1173.5 nCPM)
- PBOV1: (cell type enriched, 36.4 nCPM)
- PCDH12 (protocadherin 12): (group enriched, 84.1 nCPM)
- PCP4L1: (cell type enhanced, 61.8 nCPM)
- PCSK1: (cell type enhanced, 111.4 nCPM)
- PDE10A: (cell type enhanced, 1613.2 nCPM)
- PDE5A: (cell type enhanced, 498.0 nCPM)
- PDPN: (cell type enhanced, 170.6 nCPM)
- PEAK3 (PEAK family member 3): (cell type enhanced, 20.5 nCPM)
- PERP: (cell type enhanced, 3889.4 nCPM)
- PEX13 (peroxisomal biogenesis factor 13): (cell type enhanced, 186.3 nCPM)
- PFDN1: (cell type enriched, 6008.3 nCPM)
- PGCKA1: (cell type enhanced, 523.1 nCPM)
- PGLYRP4: (cell type enhanced, 8.6 nCPM)
- PHF24: (cell type enhanced, 20.5 nCPM)
- PHLDB2: (cell type enhanced, 1132.5 nCPM)
- PIEZO2: (cell type enhanced, 156.9 nCPM)
- PIGF (phosphatidylinositol glycan anchor biosynthesis class F): (cell type enhanced, 247.9 nCPM)
- PKD1L2: (cell type enhanced, 106.9 nCPM)
- PKD1L3: (group enriched, 97.8 nCPM)
- PKD2L2: (group enriched, 156.9 nCPM)
- PKHD1L1: (group enriched, 1321.7 nCPM)
- PKP1: (group enriched, 286.2 nCPM)
- PLA2G2F: (cell type enriched, 38.7 nCPM)
- PLA2G4A: (cell type enhanced, 228.8 nCPM)
- PLA2G4D: (cell type enhanced, 4.5 nCPM)
- PLA2G6: (cell type enhanced, 627.7 nCPM)
- PLAAT2: (cell type enhanced, 49.4 nCPM)
- PLAT: (cell type enhanced, 500.1 nCPM)
- PLAU: (group enriched, 794.6 nCPM)
- PLAUR: (cell type enhanced, 2333.0 nCPM)
- PLCD3: (cell type enhanced, 151.0 nCPM)
- PLCG1: (cell type enhanced, 261.5 nCPM)
- PLEKHG6: (cell type enhanced, 129.6 nCPM)
- PLEKHH3: (cell type enhanced, 95.2 nCPM)
- PLET1: (cell type enhanced, 61.4 nCPM)
- PLXNA4: (cell type enhanced, 347.9 nCPM)
- PMAIP1: (cell type enhanced, 809.6 nCPM)
- POC1B-GALNT4: (cell type enhanced, 6.8 nCPM)
- POF1B (POF1B actin binding protein): (cell type enhanced, 218.2 nCPM)
- POLR1C: (cell type enhanced, 236.5 nCPM)
- POLR2J3-UPK3BL2 (POLR2J3-UPK3BL2 readthrough): (cell type enhanced, 1.2 nCPM)
- POU4F1: (cell type enhanced, 4.1 nCPM)
- POU4F3: (cell type enriched, 6.6 nCPM)
- PPARG: (cell type enhanced, 4300.8 nCPM)
- PPP1R14C (protein phosphatase 1 regulatory inhibitor subunit 14C): (cell type enhanced, 368.3 nCPM)
- PPP2R3C: (group enriched, 1244.0 nCPM)
- PPRC1: (cell type enhanced, 131.9 nCPM)
- PRDM6: (cell type enhanced, 42.5 nCPM)
- PRG4: (cell type enriched, 1833.4 nCPM)
- PRMT7: (cell type enhanced, 279.7 nCPM)
- PROCR: (cell type enhanced, 396.9 nCPM)
- PROM2: (cell type enhanced, 106.4 nCPM)
- PRORP: (group enriched, 84.1 nCPM)
- PRRG4: (cell type enhanced, 379.3 nCPM)
- PRSS22: (cell type enhanced, 40.9 nCPM)
- PRSS51 (serine protease 51): (cell type enhanced, 15.9 nCPM)
- PSD: (cell type enhanced, 106.9 nCPM)
- PSMD6: (cell type enhanced, 466.2 nCPM)
- PTGES: (cell type enhanced, 120.5 nCPM)
- PTGIS: (cell type enhanced, 335.5 nCPM)
- PTGR1: (cell type enhanced, 1114.5 nCPM)
- PTGS2: (cell type enhanced, 450.9 nCPM)
- PTPN13 (protein tyrosine phosphatase non-receptor type 13): (cell type enhanced, 1473.7 nCPM)
- PTRH2: (cell type enhanced, 229.7 nCPM)
- PUS10: (cell type enhanced, 295.6 nCPM)
- PYDC1: (cell type enhanced, 4.5 nCPM)
- PYDC5: (cell type enriched, 43.2 nCPM)
- QRFP: (cell type enhanced, 4.5 nCPM)
- RAB11A: (cell type enhanced, 2205.9 nCPM)
- RAB38: (cell type enhanced, 90.2 nCPM)
- RAB40A (RAB40A, member RAS oncogene family): (cell type enriched, 211.5 nCPM)
- RAB44: (cell type enhanced, 61.4 nCPM)
- RAB6C: (group enriched, 15.9 nCPM)
- RAB7B: (cell type enhanced, 138.7 nCPM)
- RAD51: (cell type enhanced, 52.3 nCPM)
- RAD52: (cell type enhanced, 127.4 nCPM)
- RAD9A: (cell type enhanced, 459.4 nCPM)
- RAET1E: (cell type enhanced, 8.0 nCPM)
- RAET1G: (group enriched, 28.9 nCPM)
- RALGDS: (cell type enhanced, 179.2 nCPM)
- RAP2B: (cell type enhanced, 587.4 nCPM)
- RAPGEFL1: (cell type enhanced, 238.5 nCPM)
- RASA1: (cell type enhanced, 1407.7 nCPM)
- RASEF: (cell type enhanced, 456.9 nCPM)
- RASGRP3: (cell type enhanced, 420.0 nCPM)
- RASSF8: (cell type enhanced, 893.7 nCPM)
- REXO5: (group enriched, 450.3 nCPM)
- RFLNA: (cell type enhanced, 84.1 nCPM)
- RFPL3: (group enriched, 4.5 nCPM)
- RFX2: (cell type enhanced, 584.5 nCPM)
- RFX8: (cell type enhanced, 48.7 nCPM)
- RGPD3: (cell type enhanced, 13.6 nCPM)
- RGS12: (cell type enhanced, 545.7 nCPM)
- RHD: (cell type enhanced, 163.7 nCPM)
- RHOBTB2: (cell type enhanced, 141.0 nCPM)
- RHOXF1P3: (cell type enhanced, 22.7 nCPM)
- RHOXF2: (group enriched, 2.3 nCPM)
- RIPOR3: (cell type enhanced, 252.4 nCPM)
- RND3: (cell type enhanced, 949.7 nCPM)
- RNF111: (cell type enhanced, 664.0 nCPM)
- RNF39 (ring finger protein 39): (cell type enhanced, 3.3 nCPM)
- ROR2: (cell type enhanced, 472.4 nCPM)
- RPL36A-HNRNPH2: (cell type enriched, 213.8 nCPM)
- RSKR: (cell type enhanced, 13.6 nCPM)
- RSPO1: (cell type enhanced, 43.7 nCPM)
- RTEL1: (cell type enhanced, 6.8 nCPM)
- RUMY1: (cell type enhanced, 40.9 nCPM)
- RUMY2: (cell type enhanced, 18.2 nCPM)
- RUVBL1: (cell type enhanced, 325.2 nCPM)
- S100A4: (cell type enhanced, 8609.5 nCPM)
- S100A5: (cell type enhanced, 5.8 nCPM)
- S100G: (cell type enhanced, 2.3 nCPM)
- S100P: (cell type enhanced, 6283.0 nCPM)
- SACK1A: (group enriched, 644.0 nCPM)
- SACK1B: (cell type enhanced, 351.5 nCPM)
- SBK2: (group enriched, 2.3 nCPM)
- SBNO2: (cell type enhanced, 127.4 nCPM)
- SCN10A: (cell type enhanced, 2.3 nCPM)
- SCUBE2: (cell type enhanced, 174.6 nCPM)
- SCUBE3: (cell type enriched, 577.6 nCPM)
- SDC1: (cell type enhanced, 869.6 nCPM)
- SEL1L2: (cell type enhanced, 50.0 nCPM)
- SEMA3C (semaphorin 3C): (cell type enhanced, 1101.0 nCPM)
- SEMA3D: (cell type enhanced, 207.6 nCPM)
- SEMA3F: (cell type enhanced, 123.0 nCPM)
- SEMA4B (semaphorin 4B): (cell type enhanced, 418.6 nCPM)
- SEMG1: (cell type enhanced, 3.1 nCPM)
- SENP8: (cell type enhanced, 106.9 nCPM)
- SERHL2: (cell type enhanced, 79.6 nCPM)
- SERINC4: (cell type enhanced, 6.8 nCPM)
- SERINC5: (cell type enhanced, 1070.6 nCPM)
- SERPINB2: (group enriched, 293.4 nCPM)
- SERPINB5: (group enriched, 1129.7 nCPM)
- SERPINE3: (cell type enhanced, 275.2 nCPM)
- SERTM1 (serine rich and transmembrane domain containing 1): (cell type enhanced, 53.0 nCPM)
- SFN: (group enriched, 3989.3 nCPM)
- SGO2: (cell type enhanced, 169.6 nCPM)
- SGPP2: (cell type enhanced, 600.7 nCPM)
- SGSM2: (cell type enhanced, 266.1 nCPM)
- SH2D3A: (cell type enhanced, 114.0 nCPM)
- SH2D5: (group enriched, 4.5 nCPM)
- SHBG: (group enriched, 234.2 nCPM)
- SHE: (cell type enhanced, 40.9 nCPM)
- SHH: (cell type enhanced, 59.1 nCPM)
- SHISA6: (cell type enhanced, 218.3 nCPM)
- SHOC1: (cell type enhanced, 413.9 nCPM)
- SHROOM1: (cell type enhanced, 144.2 nCPM)
- SKIC2: (cell type enhanced, 47.8 nCPM)
- SLC10A1: (cell type enhanced, 109.2 nCPM)
- SLC14A1: (cell type enhanced, 324.8 nCPM)
- SLC20A1: (cell type enhanced, 948.8 nCPM)
- SLC22A4: (cell type enhanced, 279.7 nCPM)
- SLC24A1: (cell type enhanced, 134.2 nCPM)
- SLC26A1: (cell type enhanced, 18.2 nCPM)
- SLC26A5: (cell type enhanced, 97.8 nCPM)
- SLC26A9: (cell type enhanced, 50.0 nCPM)
- SLC28A3: (cell type enhanced, 118.4 nCPM)
- SLC2A1: (cell type enhanced, 855.1 nCPM)
- SLC2A4 (solute carrier family 2 member 4): (cell type enhanced, 2.3 nCPM)
- SLC39A2: (cell type enhanced, 13.3 nCPM)
- SLC39A8: (group enriched, 1953.5 nCPM)
- SLC46A1: (cell type enhanced, 81.9 nCPM)
- SLC47A2 (solute carrier family 47 member 2): (cell type enhanced, 113.7 nCPM)
- SLC5A10: (cell type enhanced, 213.8 nCPM)
- SLC5A9 (solute carrier family 5 member 9): (cell type enhanced, 84.1 nCPM)
- SLC60A2: (cell type enhanced, 1018.8 nCPM)
- SLC68A1: (cell type enhanced, 38.7 nCPM)
- SLC6A9: (cell type enhanced, 95.5 nCPM)
- SLC7A2: (cell type enhanced, 482.1 nCPM)
- SLC7A4: (cell type enhanced, 2.3 nCPM)
- SLC7A8: (cell type enhanced, 334.3 nCPM)
- SLC9A3: (group enriched, 50.0 nCPM)
- SLC9A5: (cell type enhanced, 34.1 nCPM)
- SLC9C1: (cell type enhanced, 36.4 nCPM)
- SLIT3: (cell type enhanced, 947.0 nCPM)
- SLITRK6: (cell type enhanced, 82.9 nCPM)
- SMAD3: (cell type enhanced, 1009.9 nCPM)
- SMCO3: (group enriched, 22.7 nCPM)
- SMPD3: (cell type enhanced, 152.4 nCPM)
- SMTNL2: (cell type enhanced, 40.9 nCPM)
- SNCAIP: (cell type enhanced, 232.0 nCPM)
- SNCG: (cell type enhanced, 2088.7 nCPM)
- SNX22: (cell type enhanced, 97.8 nCPM)
- SNX31: (cell type enhanced, 164.7 nCPM)
- SNX32: (cell type enhanced, 211.5 nCPM)
- SOWAHB (sosondowah ankyrin repeat domain family member B): (cell type enhanced, 49.1 nCPM)
- SOWAHC: (cell type enhanced, 313.1 nCPM)
- SOX15: (group enriched, 193.6 nCPM)
- SPACA6: (cell type enriched, 2174.1 nCPM)
- SPATA21: (group enriched, 122.8 nCPM)
- SPATA31G1: (cell type enhanced, 109.2 nCPM)
- SPC24: (cell type enhanced, 134.2 nCPM)
- SPDYE1: (cell type enhanced, 88.7 nCPM)
- SPDYE10 (speedy/RINGO cell cycle regulator family member E10): (cell type enhanced, 34.1 nCPM)
- SPDYE12: (cell type enhanced, 11.4 nCPM)
- SPDYE16: (cell type enriched, 152.4 nCPM)
- SPDYE18: (cell type enhanced, 77.3 nCPM)
- SPDYE5: (cell type enhanced, 56.9 nCPM)
- SPDYE6: (cell type enhanced, 13.6 nCPM)
- SPOCD1: (group enriched, 157.8 nCPM)
- SPON1: (cell type enhanced, 291.1 nCPM)
- SPRTN (SprT-like N-terminal domain): (cell type enhanced, 104.6 nCPM)
- SPSB2: (cell type enhanced, 109.2 nCPM)
- SPTBN2: (cell type enhanced, 152.9 nCPM)
- SPTSSB (serine palmitoyltransferase small subunit B): (group enriched, 305.0 nCPM)
- SRC: (cell type enhanced, 121.7 nCPM)
- SRD5A2: (cell type enhanced, 38.0 nCPM)
- SRGAP3: (cell type enhanced, 690.7 nCPM)
- SRPX2: (cell type enhanced, 252.3 nCPM)
- SRR: (group enriched, 161.5 nCPM)
- SRSF12: (group enriched, 307.0 nCPM)
- ST14: (cell type enhanced, 475.3 nCPM)
- ST20-MTHFS: (cell type enhanced, 6.8 nCPM)
- STARD5: (cell type enhanced, 63.7 nCPM)
- STAT1: (cell type enriched, 2064.9 nCPM)
- STEAP2: (group enriched, 307.0 nCPM)
- STK11: (group enriched, 350.2 nCPM)
- STPG4: (cell type enhanced, 40.9 nCPM)
- STRA8: (cell type enhanced, 13.6 nCPM)
- STRADA: (cell type enhanced, 84.1 nCPM)
- STRC (stereocilin): (cell type enhanced, 4.5 nCPM)
- STX19: (cell type enhanced, 86.4 nCPM)
- STX1B: (cell type enhanced, 27.3 nCPM)
- STYK1: (cell type enhanced, 101.7 nCPM)
- SULF1: (cell type enhanced, 697.0 nCPM)
- SUN2: (cell type enhanced, 425.3 nCPM)
- SVEP1: (cell type enhanced, 470.3 nCPM)
- SYCP2L: (cell type enhanced, 129.6 nCPM)
- SYN3: (cell type enhanced, 657.2 nCPM)
- SYNE1: (cell type enhanced, 1614.6 nCPM)
- SYS1 (SYS1 golgi trafficking protein): (cell type enhanced, 31.8 nCPM)
- SYT1: (cell type enhanced, 1344.0 nCPM)
- SYT4: (group enriched, 36.4 nCPM)
- SYT8: (cell type enhanced, 131.2 nCPM)
- SZT2: (cell type enhanced, 168.3 nCPM)
- TAC4: (cell type enhanced, 25.0 nCPM)
- TACR1 (tachykinin receptor 1): (group enriched, 341.1 nCPM)
- TAS2R5: (cell type enhanced, 2.3 nCPM)
- TBL1Y: (cell type enhanced, 62.0 nCPM)
- TBX18: (cell type enhanced, 79.6 nCPM)
- TBX6: (cell type enhanced, 16.3 nCPM)
- TCF7: (cell type enhanced, 186.5 nCPM)
- TESC: (cell type enhanced, 390.2 nCPM)
- TEX10: (cell type enhanced, 195.6 nCPM)
- TEX54: (group enriched, 18.2 nCPM)
- TGFA: (cell type enhanced, 180.9 nCPM)
- TGFBI: (cell type enhanced, 1309.1 nCPM)
- TGM1: (group enriched, 34.1 nCPM)
- THAP10: (cell type enhanced, 29.6 nCPM)
- THBS2: (cell type enhanced, 197.9 nCPM)
- THUMPD1: (cell type enhanced, 691.3 nCPM)
- TKT: (cell type enhanced, 1019.4 nCPM)
- TLCD1: (cell type enhanced, 76.9 nCPM)
- TLL1: (cell type enhanced, 577.6 nCPM)
- TMC1: (cell type enhanced, 318.1 nCPM)
- TMC3: (cell type enriched, 34.1 nCPM)
- TMC7: (cell type enhanced, 236.7 nCPM)
- TMCC3: (cell type enhanced, 625.4 nCPM)
- TMEFF2: (cell type enhanced, 1669.2 nCPM)
- TMEM184A: (cell type enhanced, 134.2 nCPM)
- TMEM184C: (group enriched, 893.7 nCPM)
- TMEM198: (cell type enhanced, 40.9 nCPM)
- TMEM51: (cell type enhanced, 372.1 nCPM)
- TMEM52B: (group enriched, 725.5 nCPM)
- TMEM97: (cell type enhanced, 230.8 nCPM)
- TMPRSS2: (cell type enhanced, 452.0 nCPM)
- TMPRSS4: (cell type enhanced, 800.2 nCPM)
- TNFRSF21: (cell type enhanced, 982.2 nCPM)
- TNFRSF8: (cell type enriched, 100.1 nCPM)
- TNFSF14: (cell type enhanced, 67.5 nCPM)
- TNFSF15: (cell type enhanced, 39.7 nCPM)
- TNS4: (cell type enhanced, 327.9 nCPM)
- TNXB: (cell type enhanced, 18.2 nCPM)
- TPH2: (cell type enriched, 141.0 nCPM)
- TPR: (cell type enhanced, 1373.6 nCPM)
- TRABD2A: (cell type enhanced, 448.0 nCPM)
- TRAF4: (cell type enhanced, 225.7 nCPM)
- TREH: (cell type enhanced, 268.3 nCPM)
- TRHR: (group enriched, 40.9 nCPM)
- TRIM13: (cell type enhanced, 354.8 nCPM)
- TRIM29: (group enriched, 820.3 nCPM)
- TRIM31 (tripartite motif containing 31): (cell type enhanced, 65.0 nCPM)
- TRIM46 (tripartite motif containing 46): (cell type enhanced, 25.0 nCPM)
- TRIM6: (cell type enhanced, 2.3 nCPM)
- TRIM6-TRIM34: (cell type enhanced, 2.3 nCPM)
- TRIM64C: (cell type enriched, 2.3 nCPM)
- TRIM75: (cell type enhanced, 4.5 nCPM)
- TRIML2: (group enriched, 12.8 nCPM)
- TRPV3: (cell type enhanced, 53.8 nCPM)
- TRPV6: (cell type enhanced, 15.9 nCPM)
- TSFM: (cell type enhanced, 106.9 nCPM)
- TSHR: (cell type enhanced, 147.8 nCPM)
- TSPAN15 (tetraspanin 15): (cell type enhanced, 230.1 nCPM)
- TSPYL6: (cell type enhanced, 6.8 nCPM)
- TSTD2: (cell type enhanced, 250.2 nCPM)
- TSTD3P: (cell type enhanced, 311.6 nCPM)
- TUFT1 (tuftelin 1): (cell type enhanced, 153.5 nCPM)
- TXNL4B: (group enriched, 641.3 nCPM)
- UFSP2: (cell type enhanced, 213.8 nCPM)
- UGT1A6: (cell type enhanced, 2.5 nCPM)
- UGT1A8: (group enriched, 19.1 nCPM)
- ULBP1: (cell type enhanced, 15.7 nCPM)
- ULBP2: (cell type enhanced, 44.2 nCPM)
- ULBP3: (cell type enhanced, 13.9 nCPM)
- UNC5B: (cell type enhanced, 130.3 nCPM)
- UPK1A: (group enriched, 588.0 nCPM)
- UPK1B: (cell type enhanced, 493.4 nCPM)
- UPK2: (cell type enriched, 138.8 nCPM)
- UPK3A: (cell type enriched, 383.7 nCPM)
- UPK3B: (group enriched, 29.9 nCPM)
- UQCC6: (cell type enriched, 734.5 nCPM)
- USHBP1: (cell type enhanced, 61.4 nCPM)
- USP50: (cell type enhanced, 195.6 nCPM)
- UTS2: (cell type enhanced, 20.5 nCPM)
- UTS2B: (group enriched, 50.0 nCPM)
- VEGFC: (cell type enhanced, 127.4 nCPM)
- VGLL3: (cell type enhanced, 298.4 nCPM)
- VIPR2: (cell type enhanced, 221.8 nCPM)
- VPS54: (cell type enhanced, 709.5 nCPM)
- VSIG10L2: (cell type enriched, 127.4 nCPM)
- VSIG2: (cell type enhanced, 371.4 nCPM)
- VWC2L: (cell type enhanced, 150.1 nCPM)
- WDR83: (cell type enhanced, 88.7 nCPM)
- WEE1: (cell type enhanced, 344.4 nCPM)
- WNT1: (cell type enhanced, 4.5 nCPM)
- WNT5A: (cell type enhanced, 141.1 nCPM)
- WNT7B: (cell type enhanced, 65.9 nCPM)
- WNT8B (Wnt family member 8B): (cell type enhanced, 4.5 nCPM)
- WNT9A: (cell type enhanced, 176.3 nCPM)
- WT1: (cell type enhanced, 319.5 nCPM)
- XRCC3: (cell type enhanced, 166.0 nCPM)
- XRRA1: (cell type enhanced, 500.3 nCPM)
- ZACN: (group enriched, 91.0 nCPM)
- ZC2HC1C (zinc finger C2HC-type containing 1C): (cell type enhanced, 161.5 nCPM)
- ZC3H3: (cell type enhanced, 106.9 nCPM)
- ZCWPW2 (zinc finger CW-type and PWWP domain containing 2): (cell type enhanced, 79.6 nCPM)
- ZDHHC15: (cell type enhanced, 70.5 nCPM)
- ZFPM2: (cell type enhanced, 2530.1 nCPM)
- ZGPAT: (cell type enhanced, 11.4 nCPM)
- ZKSCAN3: (cell type enhanced, 36.4 nCPM)
- ZNF217: (cell type enhanced, 363.5 nCPM)
- ZNF233: (group enriched, 45.5 nCPM)
- ZNF331: (cell type enhanced, 2083.1 nCPM)
- ZNF430: (cell type enhanced, 172.5 nCPM)
- ZNF440: (cell type enhanced, 155.9 nCPM)
- ZNF460: (cell type enhanced, 84.1 nCPM)
- ZNF486: (cell type enhanced, 52.5 nCPM)
- ZNF552 (zinc finger protein 552): (cell type enhanced, 261.7 nCPM)
- ZNF565: (cell type enhanced, 338.8 nCPM)
- ZNF582: (cell type enhanced, 31.8 nCPM)
- ZNF593OS: (group enriched, 121.3 nCPM)
- ZNF596: (group enriched, 200.1 nCPM)
- ZNF750: (cell type enhanced, 281.3 nCPM)
- ZNF76: (cell type enhanced, 420.7 nCPM)
- ZNF841: (cell type enhanced, 13.6 nCPM)
- ZNF850: (cell type enhanced, 68.2 nCPM)
- ZNF888: (cell type enhanced, 44.8 nCPM)
- ZNF891: (cell type enhanced, 72.8 nCPM)
- ZPLD1: (cell type enhanced, 47.8 nCPM)
- ZRANB3: (cell type enhanced, 366.1 nCPM)
- ZSCAN10: (cell type enhanced, 2.3 nCPM)
- ZXDB: (cell type enhanced, 27.3 nCPM)
